Gene list: gastrointestinal system cancer
Species: Homo sapiens
Database: Harmonizome dataset DISEASES Curated Gene-Disease Association Evidence Scores
Description: An organ system cancer located_in gastrointestinal tract that is manifested in organs of the gastrointestinal system. (Human Disease Ontology, DOID_3119)
Set type: disease
Association: gene-disease associations by integrating evidence from manual literature curation
Measurement: association by literature curation

Genes (8):
- SDHB (succinate dehydrogenase complex iron sulfur subunit B)
- SDHD (succinate dehydrogenase complex subunit D)
- SDHA (succinate dehydrogenase complex flavoprotein subunit A)
- KIT (KIT proto-oncogene, receptor tyrosine kinase)
- SDHC (succinate dehydrogenase complex subunit C)
- PDGFRA (platelet derived growth factor receptor alpha)
- HYCC1 (hyccin PI4KA lipid kinase complex subunit 1)
- BRAF (B-Raf proto-oncogene, serine/threonine kinase)
